GO term: cell tip
Species: Aspergillus nidulans FGSC A4
Database: Gene Ontology annotations
Description: The region at the end of the longest axis of a cylindrical or elongated cell.
Identifier: GO:0051286
Synonyms: cell end
Parent terms: is a cell pole
Child terms with annotated genes: hyphal tip (29); plasma membrane of cell tip (3); growing cell tip (6); non-growing cell tip (2); mating projection tip (25); cell cortex of cell tip (11)
Aspect: cellular component
Evidence codes: EXP inferred from experiment; IBA biological aspect of ancestor; IDA direct assay; IEA electronic annotation

Genes annotated directly (7):
- myoA: is active in, IBA; IEA
- ANIA_10061 (exocyst complex component Sec10 family protein): located in, IDA PMID:24951440
- chsC: located in, EXP PMID:15947204; IEA
- csmA: located in, EXP PMID:15703213; EXP PMID:25955346; IEA
- chiA: located in, EXP PMID:18420434; IEA
- teaA (protein teaA): located in, IDA PMID:18003978
- chsB (chitin synthase class II): located in, EXP PMID:19411617; EXP PMID:25955346; EXP PMID:29387789; EXP PMID:29608571; 4 more

Genes annotated directly: is active in, IEA (4):
- ANIA_00134 (protein arginine N-methyltransferase)
- ANIA_01205 (prefoldin subunit 5)
- ANIA_04997 (SEC14 family lipid-binding protein)
- ANIA_06341 (coronin)

Genes annotated directly: located in, IEA (4):
- sepA
- acnA
- csmB (protein csmB)
- cdc42 (Rho family GTPase cdc42)

Genes annotated directly: is active in, IBA (14):
ANIA_00594, ANIA_01025, ANIA_01099, ANIA_01324, ANIA_01462, ANIA_03746, ANIA_04759, ANIA_05169, ANIA_05787, ANIA_06323, ANIA_07352, camA, rgd1, sho1

Further genes annotated to more specific terms (51):
ANIA_08769 ANIA_00140 capA mpkB ANIA_01331 ANIA_03036 AN11010 teaR ANIA_07093 ANIA_00673 hymA ANIA_08862 flbE ANIA_01545 ANIA_05529 palI ANIA_03408 ANIA_05950 nudA ANIA_07289 ANIA_04085 pfy1 ANIA_02101 ANIA_07760 nudI
ANIA_07030 ANIA_07252 ANIA_04281 ANIA_05213 ANIA_02516 ANIA_08831 ste20 ANIA_03815 ANIA_11104 ANIA_07077 flbB ANIA_03691 kin1 rho2 ANIA_01953 ANIA_02269 ANIA_05592 sac6 ANIA_00462 ANIA_05686 prm1 ANIA_06112 ste7 ANIA_06685 ANIA_07576
mipA
